microRNA set: PRPF19
Species: Homo sapiens
Database: miEAA, miRTarBase mature

microRNAs (3):
hsa-let-7b-5p, hsa-miR-193b-3p, hsa-miR-30a-5p
